# limb skin

Organism: Mus musculus
Source: Alliance of Genome Resources curated wild-type expression
Aspect: anatomical structure

Genes expressed here (19):
- Fosb (Fos B proto-oncogene, AP-1 transcription factor subunit): (TS25, immunohistochemistry) PMID:8668344
- Nrp2 (neuropilin 2): (TS25, knock-in reporter) PMID:26319580
- Dancr (differentiation antagonizing non-protein coding RNA): (TS23, RNA in situ) PMID:24939938
- Lyve1 (lymphatic vessel endothelial hyaluronan receptor 1): (TS25, immunohistochemistry) PMID:26319580; (TS22, immunohistochemistry) PMID:26319580; 2 more
- Fras1 (Fraser extracellular matrix complex subunit 1): (TS24, immunohistochemistry) PMID:17251066; (TS22, immunohistochemistry) PMID:17251066
- Tgfb1 (transforming growth factor, beta 1): (TS22, immunohistochemistry) PMID:8119124
- Ssh3 (slingshot protein phosphatase 3): (TS22, RNA in situ) PMID:14531860
- Rpl10 (ribosomal protein L10): (TS24, immunohistochemistry) PMID:10234813
- Itga3 (integrin alpha 3): (TS27, immunohistochemistry) PMID:9151677
- Pecam1 (platelet/endothelial cell adhesion molecule 1): (TS23, immunohistochemistry) PMID:26319580
- Col7a1 (collagen, type VII, alpha 1): (TS25, immunohistochemistry) PMID:17251066
- Prox1 (prospero homeobox 1): (TS25, immunohistochemistry) PMID:26319580; (TS23, immunohistochemistry) PMID:26319580; 1 more
- Frem1 (Fras1 related extracellular matrix protein 1): (TS24, immunohistochemistry) PMID:17251066; (TS22, immunohistochemistry) PMID:17251066
- Frem3 (Fras1 related extracellular matrix protein 3): (TS24, immunohistochemistry) PMID:17251066; (TS22, immunohistochemistry) PMID:17251066
- Plxna1 (plexin A1): (TS24, immunohistochemistry) PMID:26319580
- Vwa2 (von Willebrand factor A domain containing 2): (TS22, immunohistochemistry) PMID:14506275
- Pax9 (paired box 9): (TS23, RNA in situ) PMID:7885472
- Zfp62 (zinc finger protein 62): (TS25, RNA in situ) PMID:8808410
- Frem2 (Fras1 related extracellular matrix protein 2): (TS22, immunohistochemistry) PMID:17251066; (TS24, immunohistochemistry) PMID:17251066

Further genes annotated to more specific terms (132):
- Bambi (BMP and activin membrane-bound inhibitor)
- Etv4 (ets variant 4)
- Rarg (retinoic acid receptor, gamma)
- Runx2 (runt related transcription factor 2)
- Cdkn1a (cyclin dependent kinase inhibitor 1A)
- Foxi3 (forkhead box I3)
- Gdf10 (growth differentiation factor 10)
- Gja1 (gap junction protein, alpha 1)
- Sbsn (suprabasin)
- Crim1 (cysteine rich transmembrane BMP regulator 1)
- Zfp704 (zinc finger protein 704)
- Wnt4 (WNT family member 4)
- Kat5 (K(lysine) acetyltransferase 5)
- Atoh1 (atonal bHLH transcription factor 1)
- Matn1 (matrilin 1, cartilage matrix protein)
- Pof1b (premature ovarian failure 1B)
- Irs2 (insulin receptor substrate 2)
- Rspo2 (R-spondin 2)
- Tpm1 (tropomyosin 1, alpha)
- Wnt11 (WNT family member 11)
- Rara (retinoic acid receptor, alpha)
- Prmt1 (protein arginine N-methyltransferase 1)
- Dlx3 (distal-less homeobox 3)
- Ppp1r1a (protein phosphatase 1, regulatory inhibitor subunit 1A)
- S100b (S100 protein, beta polypeptide, neural)
- Il17b (interleukin 17B)
- Wnt10b (WNT family member 10B)
- Loricrin (loricrin cornified envelope precursor protein)
- Akr1a1 (aldo-keto reductase family 1, member A1)
- Spry2 (sprouty RTK signaling antagonist 2)
- Col1a1 (collagen, type I, alpha 1)
- Msx2 (msh homeobox 2)
- Wnt5a (WNT family member 5A)
- Col12a1 (collagen, type XII, alpha 1)
- Prdm1 (PR domain containing 1, with ZNF domain)
- Wif1 (Wnt inhibitory factor 1)
- Hmgn1 (high mobility group nucleosomal binding domain 1)
- Pqbp1 (polyglutamine binding protein 1)
- Esrra (estrogen related receptor, alpha)
- Uchl1 (ubiquitin carboxy-terminal hydrolase L1)
- Hspg2 (perlecan (heparan sulfate proteoglycan 2))
- Krt14 (keratin 14)
- Krt86 (keratin 86)
- Gpx3 (glutathione peroxidase 3)
- Wnt9b (WNT family member 9B)
- Has1 (hyaluronan synthase 1)
- Gfra2 (glial cell line derived neurotrophic factor family receptor alpha 2)
- Ceacam1 (CEA cell adhesion molecule 1)
- Pde8b (phosphodiesterase 8B)
- Wnt7b (WNT family member 7B)
- Atp1a1 (ATPase, Na+/K+ transporting, alpha 1 polypeptide)
- Gfra1 (glial cell line derived neurotrophic factor family receptor alpha 1)
- Lgr6 (leucine-rich repeat-containing G protein-coupled receptor 6)
- Axin2 (axin 2)
- Timp2 (tissue inhibitor of metalloproteinase 2)
- Wnt3 (WNT family member 3)
- Krt8 (keratin 8)
- Stc1 (stanniocalcin 1)
- Spry1 (sprouty RTK signaling antagonist 1)
- Matn2 (matrilin 2)
- Avil (advillin)
- Wnt10a (WNT family member 10A)
- Adamts10 (ADAM metallopeptidase with thrombospondin type 1 motif 10)
- Tead2 (TEA domain family member 2)
- Ptn (pleiotrophin)
- Spry4 (sprouty RTK signaling antagonist 4)
- Tubb3 (tubulin, beta 3 class III)
- Klk8 (kallikrein related-peptidase 8)
- Has2 (hyaluronan synthase 2)
- Hoxc13 (homeobox C13)
- Notch1 (notch 1)
- Shc4 (SHC (Src homology 2 domain containing) family, member 4)
- Ivl (involucrin)
- Asprv1 (aspartic peptidase, retroviral-like 1)
- Ngf (nerve growth factor)
- Stx18 (syntaxin 18)
- Dkk1 (dickkopf WNT signaling pathway inhibitor 1)
- C130021I20Rik (Riken cDNA C130021I20 gene)
- En1 (engrailed 1)
- Daam2 (dishevelled associated activator of morphogenesis 2)
- Tbx3 (T-box 3)
- Fzd6 (frizzled class receptor 6)
- Krt5 (keratin 5)
- Tac1 (tachykinin 1)
- Calca (calcitonin/calcitonin-related polypeptide, alpha)
- Bmp7 (bone morphogenetic protein 7)
- Limk1 (LIM domain kinase 1)
- Sall1 (spalt like transcription factor 1)
- Cdon (cell adhesion associated, oncogene regulated)
- Hoxc11 (homeobox C11)
- Fgf10 (fibroblast growth factor 10)
- Fgfr2 (fibroblast growth factor receptor 2)
- Krt6b (keratin 6B)
- Zfhx4 (zinc finger homeodomain 4)
- Hoxa13 (homeobox A13)
- Dlx5 (distal-less homeobox 5)
- Sdc1 (syndecan 1)
- Gjb1 (gap junction protein, beta 1)
- Ecm1 (extracellular matrix protein 1)
- Has3 (hyaluronan synthase 3)
- Prrx1 (paired related homeobox 1)
- Gas1 (growth arrest specific 1)
- Bmp4 (bone morphogenetic protein 4)
- Glis1 (GLIS family zinc finger 1)
- Cdh2 (cadherin 2)
- Ntn1 (netrin 1)
- Ext1 (exostosin glycosyltransferase 1)
- Bmp5 (bone morphogenetic protein 5)
- Krt10 (keratin 10)
- Adamts15 (ADAM metallopeptidase with thrombospondin type 1 motif 15)
- Crabp1 (cellular retinoic acid binding protein I)
- Hoxc10 (homeobox C10)
- Bmp6 (bone morphogenetic protein 6)
- Tcf7l1 (transcription factor 7 like 1 (T cell specific, HMG box))
- Sts (steroid sulfatase)
- Bhlha9 (basic helix-loop-helix family, member a9)
- Prr5l (proline rich 5 like)
- Lypd3 (Ly6/Plaur domain containing 3)
- Wnt7a (WNT family member 7A)
- Wnt16 (WNT family member 16)
- Prrx2 (paired related homeobox 2)
- Atp6v1b1 (ATPase, H+ transporting, lysosomal V1 subunit B1)
- Serpina5 (serine (or cysteine) peptidase inhibitor, clade A, member 5)
- Msx1 (msh homeobox 1)
- Hmcn2 (hemicentin 2)
- Wnt6 (WNT family member 6)
- Pomc (pro-opiomelanocortin-alpha)
- Epha2 (Eph receptor A2)
- Znrf3 (zinc and ring finger 3)
- Lmx1b (LIM homeobox transcription factor 1 beta)
- Tead3 (TEA domain family member 3)
- Rnf43 (ring finger protein 43)

Identifier: EMAPA:32726
Parent terms: part of limb; part of skin
Child terms with annotated genes: forelimb skin (70); hindlimb skin (67); autopod skin (88); limb dermis (20); limb epidermis (40)
